microRNA set: positive regulation of G1/S transition of mitotic cell cycle
Species: Homo sapiens
Database: miEAA, miRPathDB GO Biological process mature

microRNAs (20):
hsa-miR-6838-5p hsa-miR-424-5p hsa-miR-1297 hsa-miR-133b hsa-miR-422a hsa-miR-145-5p hsa-miR-185-5p hsa-miR-16-5p hsa-miR-1255a hsa-miR-548at-5p hsa-miR-155-5p hsa-miR-99a-5p hsa-miR-196b-5p hsa-miR-3191-5p hsa-miR-497-5p hsa-miR-1255b-5p hsa-miR-125b-5p hsa-miR-26a-5p hsa-miR-3064-5p hsa-miR-27a-5p
